# T cell migration

Organism: Homo sapiens
Source: miEAA, miRPathDB GO Biological process mature

microRNAs (10):
- hsa-miR-199a-5p
- hsa-miR-1255a
- hsa-miR-1255b-5p
- hsa-miR-146a-5p
- hsa-miR-126-3p
- hsa-miR-2467-5p
- hsa-miR-31-3p
- hsa-miR-200b-3p
- hsa-miR-155-5p
- hsa-let-7g-3p
